Organism: Drosophila melanogaster
Source: Alliance of Genome Resources curated wild-type expression

Genes expressed here (1):
- tll (tailless): (embryonic stage 11, in situ reporter) PMID:12835380

Structure: Pcv5 neuroblast
Neuroblast 5 of the ventral central protocerebrum.
Identifier: FBbt:00006002
Parent terms: is a ventral central protocerebral neuroblast
